Organism: Homo sapiens
Source: Harmonizome dataset HMDB Metabolites of Enzymes
Set type: metabolite
Association: protein-metabolite associations by manual literature curation
Measurement: association by literature curation

Genes (77):
ABCB4 APOA5 ARFGAP1 ATP10A ATP10B ATP10D ATP11A ATP11B ATP11C ATP8A1 ATP8A2 ATP8B1 ATP8B2 ATP8B3 ATP8B4 ATP9A BDH1 CEPT1 CHKA CHPT1 CLC LCAT LPCAT1 LPCAT2 LPCAT3
LRAT LYPLA1 LYPLA2 MOGAT2 PCTP PCYT1A PCYT1B PEBP1 PEBP4 PEMT PITPNA PITPNB PITPNM1 PITPNM2 PITPNM3 PLA2G10 PLA2G12A PLA2G12B PLA2G15 PLA2G1B PLA2G2A PLA2G2C PLA2G2D PLA2G2E PLA2G2F
PLA2G3 PLA2G4A PLA2G4B PLA2G4C PLA2G4D PLA2G4E PLA2G4F PLA2G5 PLA2G6 PLB1 PLCD3 PLD1 PLD2 PLD3 PLD4 PLD6 PLSCR1 PLSCR2 PLSCR3 PLSCR4 PLSCR5 PLTP PNPLA6 PTDSS1 SCGB1A1
SGMS1 SGMS2

Gene list: PC(16:0/15:0)
Link: http://www.hmdb.ca/metabolites/HMDB07967
